PMC3227962__F5
Homo sapiens, Harmonizome dataset PFOCR Pathway Figure Associations 2024

Targets for intervention in the TGFB1 pathway (partial list) [, , ] (Pathway Figure Optical Character Recognition, )

Study: PMC3227962
Link: https://pfocr.wikipathways.org/figures/PMC3227962__F5.html
Set type: pathway
Association: protein-pathway associations extracted from figures in published literature
Measurement: association by literature curation

Genes (9):
- MTOR (mechanistic target of rapamycin kinase)
- PAK2 (p21 (RAC1) activated kinase 2)
- RHO (rhodopsin)
- RHOA (ras homolog family member A)
- ROCK1 (Rho associated coiled-coil containing protein kinase 1)
- SMAD2 (SMAD family member 2)
- SMAD3 (SMAD family member 3)
- SMAD4 (SMAD family member 4)
- SMAD7 (SMAD family member 7)
